Organism: Danio rerio
Source: Gene Ontology annotations
Aspect: cellular component
Evidence codes: IBA biological aspect of ancestor

Genes annotated directly (2):
- lsm3 (LSM3 homolog, U6 small nuclear RNA and mRNA degradation associated): part of, IBA
- lsm7 (LSM7 homolog, U6 small nuclear RNA and mRNA degradation associated): part of, IBA

GO term: Lsm1-7-Pat1 complex
A conserved, heteroheptameric, cytoplasmic protein complex composed of Lsm1, Lsm2, Lsm3, Lsm4, Lsm5, Lsm6, Lsm7, and Pat1, or orthologs thereof, that shows a strong binding preference for oligoadenylated RNAs over polyadenylated RNAs. May bind further associated proteins. Facilitates the deadenylation-dependent decapping of mRNA in the P-body thereby regulating mRNA decay and subsequent degradation by the 5' to 3' pathway.
Identifier: GO:1990726
Parent terms: is a Sm-like protein family complex
